Gene list: Class B/2 (Secretin family receptors)
Species: Homo sapiens
Database: Harmonizome dataset Reactome Pathways
Link: http://www.reactome.org/PathwayBrowser/#/R-HSA-373080
Set type: pathway
Association: protein-pathway associations from curated pathways
Measurement: association by literature curation

Genes (87):
- ADCYAP1 (adenylate cyclase activating polypeptide 1)
- ADCYAP1R1 (ADCYAP receptor type I)
- ADGRE1 (adhesion G protein-coupled receptor E1)
- ADGRE2 (adhesion G protein-coupled receptor E2)
- ADGRE3 (adhesion G protein-coupled receptor E3)
- ADGRE5 (adhesion G protein-coupled receptor E5)
- ADM (adrenomedullin)
- ADM2 (adrenomedullin 2)
- CALCA (calcitonin related polypeptide alpha)
- CALCB (calcitonin related polypeptide beta)
- CALCR (calcitonin receptor)
- CALCRL (calcitonin receptor like receptor)
- CD55 (CD55 molecule (Cromer blood group))
- CRH (corticotropin releasing hormone)
- CRHR1 (corticotropin releasing hormone receptor 1)
- CRHR2 (corticotropin releasing hormone receptor 2)
- DHH (desert hedgehog signaling molecule)
- FZD1 (frizzled class receptor 1)
- FZD10 (frizzled class receptor 10)
- FZD2 (frizzled class receptor 2)
- FZD3 (frizzled class receptor 3)
- FZD4 (frizzled class receptor 4)
- FZD5 (frizzled class receptor 5)
- FZD6 (frizzled class receptor 6)
- FZD7 (frizzled class receptor 7)
- FZD8 (frizzled class receptor 8)
- FZD9 (frizzled class receptor 9)
- GCG (glucagon)
- GCGR (glucagon receptor)
- GHRH (growth hormone releasing hormone)
- GHRHR (growth hormone releasing hormone receptor)
- GIP (gastric inhibitory polypeptide)
- GIPR (gastric inhibitory polypeptide receptor)
- GLP1R (glucagon like peptide 1 receptor)
- GLP2R (glucagon like peptide 2 receptor)
- GNAS (GNAS complex locus)
- GNB1 (G protein subunit beta 1)
- GNB2 (G protein subunit beta 2)
- GNB3 (G protein subunit beta 3)
- GNB4 (G protein subunit beta 4)
- GNB5 (G protein subunit beta 5)
- GNG10 (G protein subunit gamma 10)
- GNG11 (G protein subunit gamma 11)
- GNG12 (G protein subunit gamma 12)
- GNG13 (G protein subunit gamma 13)
- GNG2 (G protein subunit gamma 2)
- GNG3 (G protein subunit gamma 3)
- GNG4 (G protein subunit gamma 4)
- GNG5 (G protein subunit gamma 5)
- GNG7 (G protein subunit gamma 7)
- GNG8 (G protein subunit gamma 8)
- GNGT1 (G protein subunit gamma transducin 1)
- GNGT2 (G protein subunit gamma transducin 2)
- IAPP (islet amyloid polypeptide)
- IHH (Indian hedgehog signaling molecule)
- PTCH1 (patched 1)
- PTCH2 (patched 2)
- PTH (parathyroid hormone)
- PTH1R (parathyroid hormone 1 receptor)
- PTH2 (parathyroid hormone 2)
- PTH2R (parathyroid hormone 2 receptor)
- PTHLH (parathyroid hormone like hormone)
- RAMP1 (receptor activity modifying protein 1)
- RAMP2 (receptor activity modifying protein 2)
- RAMP3 (receptor activity modifying protein 3)
- SCT (secretin)
- SCTR (secretin receptor)
- SHH (sonic hedgehog signaling molecule)
- SMO (smoothened, frizzled class receptor)
- WNT1 (Wnt family member 1)
- WNT10A (Wnt family member 10A)
- WNT10B (Wnt family member 10B)
- WNT11 (Wnt family member 11)
- WNT16 (Wnt family member 16)
- WNT2 (Wnt family member 2)
- WNT2B (Wnt family member 2B)
- WNT3 (Wnt family member 3)
- WNT3A (Wnt family member 3A)
- WNT4 (Wnt family member 4)
- WNT5A (Wnt family member 5A)
- WNT6 (Wnt family member 6)
- WNT7A (Wnt family member 7A)
- WNT7B (Wnt family member 7B)
- WNT8A (Wnt family member 8A)
- WNT8B (Wnt family member 8B)
- WNT9A (Wnt family member 9A)
- WNT9B (Wnt family member 9B)
